9(10)-EpOME
Homo sapiens, Harmonizome dataset MW Enzyme Metabolite Associations

Link: https://www.kegg.jp/entry/C14825
Set type: metabolite
Association: protein-metabolite associations from low-throughput or high-throughput metabolomics studies
Measurement: association by data aggregation

Genes (7):
CYP2J2 CYP2C8 CYP1A2 CYP2C19 CYP2E1 CYP2C9 CYP3A4
